B3GAT3
Homo sapiens, Enrichr library BioPlex 2017

Set type: proteins that physically interact with the named protein or belong to its complex
Resource: http://bioplex.hms.harvard.edu/

Genes (16):
- NLGN2 (neuroligin 2)
- DNAAF5 (dynein axonemal assembly factor 5)
- GOLIM4 (golgi integral membrane protein 4)
- CKAP4 (cytoskeleton associated protein 4)
- COLEC12 (collectin subfamily member 12)
- CSGALNACT2 (chondroitin sulfate N-acetylgalactosaminyltransferase 2)
- PBXIP1 (PBX homeobox interacting protein 1)
- GAA (alpha glucosidase)
- HEATR3 (HEAT repeat containing 3)
- STX6 (syntaxin 6)
- HAUS7 (HAUS augmin like complex subunit 7)
- SLC22A9 (solute carrier family 22 member 9)
- KCNC4 (potassium voltage-gated channel subfamily C member 4)
- WDR13 (WD repeat domain 13)
- NLGN1 (neuroligin 1)
- RELCH (RAB11 binding and LisH domain, coiled-coil and HEAT repeat containing)
